Organism: Homo sapiens
Source: Harmonizome dataset DISEASES Text-mining Gene-Disease Association Evidence Scores
Set type: disease
Association: gene-disease associations from automated text-mining of biomedical literature
Measurement: association by text-mining

Genes (185):
HBG2, HBB, BCL11A, HBS1L, HBD, SCN2A, HBA1, HBA2, OR51B5, SPTB, MIPEP, MYB, OR51B6, OR51B2, KCNN4, FABP9, HBE1, FTH1, FTL, UGT1A6, KLF1, BTNL2, PKLR, SLC12A7, HBG1,
VCAM1, G6PD, UGT1A1, PBLD, EPB41, FYB1, HAO2, PRKG1, ICAM4, PPAN, CYGB, GOLGB1, SCARB2, PIGA, CD36, F3, TFRC, BPGM, SCARB1, NR2C2, SELE, F5, HLA-C, PKM, SELP,
SLC6A6, SOX6, GATA1, KCNN1, TF, F2, SSR1, ANXA7, BCAM, CALM3, CALM2, ICAM1, ITGA4, CALM1, MAP7, TGFBR3, HP, HPR, GPM6B, MGAM, PROS1, VWF, CD34, SERPINC1, HELT,
KL, RHCE, TSPY10, TSPY3, ZFPM1, IL3, MTHFR, ALB, ARFGEF2, ALPP, SALL2, SPTA1, PDE7B, EPO, TLE5, HAMP, HAO1, ACKR1, GYPA, ALPG, ALPL, GBA2, PDE9A, PAK2, CAT,
BATF, JAK3, F8, RHD, DLX4, LYZ, ANXA5, F10, GAPDH, DNAH8, DENND2B, FOXG1, GSTM1, FLVCR2, CHD4, GSTA1, IRF6, PLEKHG5, GCLC, FN1, SMPD1, SERPIND1, GOT2, BMP6, TNF,
ANK1, GSTT4, GSTT1, BMPR1B, HADHB, SLC4A1, NPRL3, UGT1A3, KCNK6, MIR26B, TRPC5, HAVCR1, GOT1, TPI1, CSF2, KRT84, UGT1A10, UGT1A8, UGT1A5, ADRB2, SNORA29, SULF2, GPX1, CST3, TRPC6,
HPSE2, ADCY9, ITGB2, GDF15, SELL, DCPS, CD1B, ENO3, ARG2, CCL5, SCAND3, GLB1, SFTPA1, LGALS7, JUNB, CFAP74, SMAD6, CFP, CAND2, POLL, PGAM2, PPBP, GPX5, ACVR2A, EDN1,
GPX4, KCNN3, RFX1, KEL, KLF2, GSTA3, SMAD5, GSTA2, CRP, GSTA4

Gene set: sickle cell anemia
OMIM mapping confirmed by DO. [LS]. (Human Disease Ontology, DOID_10923)
